# Long QT syndrome 3

Organism: Homo sapiens
Source: Enrichr library Rare Diseases AutoRIF Gene Lists
Set type: genes associated with a disease
Resource: https://amp.pharm.mssm.edu/geneshot/

Genes (15):
- APCS (amyloid P component, serum)
- CA2 (carbonic anhydrase 2)
- CAD (carbamoyl-phosphate synthetase 2, aspartate transcarbamylase, and dihydroorotase)
- INA (internexin neuronal intermediate filament protein alpha)
- KCNE1 (potassium voltage-gated channel subfamily E regulatory subunit 1)
- KCNH2 (potassium voltage-gated channel subfamily H member 2)
- KCNQ1 (potassium voltage-gated channel subfamily Q member 1)
- MAL (mal, T cell differentiation protein (MAL blood group))
- MYC (MYC proto-oncogene, bHLH transcription factor)
- NAV1 (neuron navigator 1)
- NEDD4 (NEDD4 E3 ubiquitin protein ligase)
- NODAL (nodal growth differentiation factor)
- SCD (stearoyl-CoA desaturase)
- SCN5A (sodium voltage-gated channel alpha subunit 5)
- TG (thyroglobulin)
